Organism: Macaca mulatta
Source: Gene Ontology annotations
Aspect: biological process
Evidence codes: IEA electronic annotation

Genes annotated directly: involved in, IEA (4):
- BLOC1S6 (biogenesis of lysosomal organelles complex 1 subunit 6)
- VPS33A (VPS33A core subunit of CORVET and HOPS complexes)
- GPR143 (G protein-coupled receptor 143)
- OPN3 (opsin 3)

Further genes annotated to more specific terms (6):
BLOC1S3, MREG, RAB11A, RAB11B, RAB17, RAB1A

GO term: melanosome localization
Any process in which a melanosome is transported to, and/or maintained in, a specific location within the cell.
Identifier: GO:0032400
Synonyms: melanosome localisation
Parent terms: is a pigment granule localization
Child terms with annotated genes: establishment of melanosome localization (8); melanosome transport (8)
